# KCNJ3

Organism: Homo sapiens
Source: miEAA, miRTarBase mature

microRNAs (22):
hsa-miR-1277-5p, hsa-miR-129-5p, hsa-miR-143-3p, hsa-miR-190a-3p, hsa-miR-2115-3p, hsa-miR-223-5p, hsa-miR-297, hsa-miR-329-3p, hsa-miR-361-5p, hsa-miR-362-3p, hsa-miR-374a-3p, hsa-miR-3924, hsa-miR-3941, hsa-miR-4708-5p, hsa-miR-4770, hsa-miR-5011-5p, hsa-miR-511-3p, hsa-miR-567, hsa-miR-603, hsa-miR-6088, hsa-miR-6867-5p, hsa-miR-8485
